Organism: Homo sapiens
Source: GenCC gene-disease validity submissions

Genes (1):
- SUFU (SUFU negative regulator of hedgehog signaling): limited (autosomal dominant, Ambry Genetics)

Disease: apraxia
Identifier: MONDO:0000665
